Organism: Rattus norvegicus
Source: Gene Ontology annotations
Aspect: biological process
Evidence codes: IEA electronic annotation; ISO sequence orthology; ISS sequence or structural similarity

Genes annotated directly (2):
- Nudt7 (nudix hydrolase 7): involved in, ISO
- Nudt19 (nudix hydrolase 19): involved in, ISS; IEA; ISO

Further genes annotated to more specific terms (3):
- Acat1 (acetyl-CoA acetyltransferase 1)
- Mmut (methylmalonyl-CoA mutase)
- Nudt8 (nudix hydrolase 8)

GO term: propionyl-CoA metabolic process
The chemical reactions and pathways involving propionyl-CoA.
Identifier: GO:1902858
Synonyms: propionyl-CoA metabolism
Parent terms: is a fatty-acyl-CoA metabolic process
Child terms with annotated genes: propionyl-CoA catabolic process (3); propionyl-CoA biosynthetic process (1)
